Organism: Macaca mulatta
Source: Gene Ontology annotations
Aspect: molecular function
Evidence codes: IBA biological aspect of ancestor; IEA electronic annotation; ISS sequence or structural similarity

Genes annotated directly (4):
- PRRC2A (proline rich coiled-coil 2A): enables, IEA; ISS
- RBM24 (RNA binding motif protein 24): enables, IEA
- RBPMS: enables, IEA
- UNK (unk zinc finger): enables, IBA; IEA

GO term: mRNA CDS binding
Binding to an mRNA molecule coding sequence (CDS).
Identifier: GO:1990715
Synonyms: mRNA coding region binding; mRNA coding sequence binding
Parent terms: is a mRNA binding
